Organism: Homo sapiens
Source: Enrichr library DisGeNET
Set type: genes associated with a disease
Resource: https://www.disgenet.org

Genes (24):
- ANTXR1 (ANTXR cell adhesion molecule 1)
- ATR (ATR checkpoint kinase)
- ATRIP (ATR interacting protein)
- CENPE (centromere protein E)
- CEP152 (centrosomal protein 152)
- CPAP (centrosome assembly and centriole elongation protein)
- ELN (elastin)
- ERCC2 (ERCC excision repair 2, TFIIH core complex helicase subunit)
- ERCC3 (ERCC excision repair 3, TFIIH core complex helicase subunit)
- ERCC4 (ERCC excision repair 4, endonuclease catalytic subunit)
- ERCC5 (ERCC excision repair 5, endonuclease)
- INSR (insulin receptor)
- KRT14 (keratin 14)
- KRT5 (keratin 5)
- PCNT (pericentrin)
- PLK4 (polo like kinase 4)
- PTDSS1 (phosphatidylserine synthase 1)
- RAB3GAP1 (RAB3 GTPase activating protein catalytic subunit 1)
- RAB3GAP2 (RAB3 GTPase activating non-catalytic protein subunit 2)
- RBBP8 (RB binding protein 8, endonuclease)
- RECQL4 (RecQ like helicase 4)
- SLC25A24 (solute carrier family 25 member 24)
- TRAIP (TRAF interacting protein)
- TWIST2 (twist family bHLH transcription factor 2)

Set: Prematurely aged appearance
